absent optic placodes
Mus musculus, Mouse Genome Informatics, Mammalian Phenotype annotations of single-gene genotypes

absence of the paired thickenings of surface ectoderm that normally become invaginated to form the embryonic lens vesicles

Identifier: MP:0012170
Synonyms: absent lens placodes
Parent terms: is a abnormal optic placode morphology

Genes whose perturbation gives this phenotype (4):
- Csk (c-src tyrosine kinase): Csk<tm1Sia>/Csk<tm1Sia> PMID:8513497
- Lhx2 (LIM homeobox protein 2): Lhx2<tm1Dra>/Lhx2<tm1Dra> PMID:9247336
- Smad2 (SMAD family member 2): Smad2<m1Mag>/Smad2<m1Mag> PMID:12432092
- Wt (waltzer-type): Wt/Wt PMID:5814491
